Diamond-Blackfan anemia 16
Drosophila melanogaster, Alliance of Genome Resources disease annotations

A Diamond-Blackfan anemia that has material basis in heterozygous mutation in the RPL27 gene on chromosome 17q21.31.

Identifier: DOID:0111893
Synonyms: DBA16; RPL27-RELATED CONDITION; RPL27-related Diamond-Blackfan anemia
Parent terms: is a autosomal dominant disease; is a Diamond-Blackfan anemia
Evidence codes: IEA electronic annotation

Associated genes (1):
- RpL27 (Ribosomal protein L27): implicated via orthology, IEA based on RPL27 (Hsa)
